Compound: MANGOSTENONE F
Species: Homo sapiens
Database: Probes & Drugs

Targets (4):
- MAL12: biochemical pActivity 4.71
- MAL32: biochemical pActivity 4.71
- MAL62: biochemical pActivity 4.71
- NEU1 (neuraminidase 1): biochemical pActivity 4.86
